Organism: Sus scrofa
Source: Gene Ontology annotations
Aspect: biological process
Evidence codes: IBA biological aspect of ancestor; IEA electronic annotation; ISS sequence or structural similarity

Genes annotated directly (3):
- DSG1 (desmoglein 1): involved in, ISS
- IL18 (interleukin 18): involved in, IEA; ISS
- LOC110260322 (uncharacterized LOC110260322): involved in, IBA

Genes annotated directly: involved in, IEA (15):
- ALOX12 (arachidonate 12-lipoxygenase, 12S type)
- ALOX12B (arachidonate 12-lipoxygenase, 12R type)
- ALOXE3 (arachidonate lipoxygenase 3)
- CLDN1 (claudin 1)
- CYSRT1 (cysteine rich tail 1)
- DSC1 (desmocollin 1)
- FA2H (fatty acid 2-hydroxylase)
- HDAC3 (histone deacetylase 3)
- KDF1 (keratinocyte differentiation factor 1)
- LSR (lipolysis stimulated lipoprotein receptor)
- NFKBIZ (NFKB inhibitor zeta)
- TMEM79 (transmembrane protein 79)
- TP63 (tumor protein p63)
- UGCG (UDP-glucose ceramide glucosyltransferase)
- ZDHHC18 (zinc finger DHHC-type palmitoyltransferase 18)

GO term: establishment of skin barrier
Establishment of the epithelial barrier, the functional barrier in the skin that limits its permeability.
Identifier: GO:0061436
Parent terms: is a skin epidermis development
